Organism: Pseudomonas aeruginosa PAO1
Source: Gene Ontology annotations
Aspect: molecular function
Evidence codes: IEA electronic annotation

Genes annotated directly (2):
- PA5524 (short-chain dehydrogenase): enables, IEA
- speA: enables, IEA

GO term: 2,3-dihydroxy-2,3-dihydro-p-cumate dehydrogenase activity
Catalysis of the reaction: cis-2,3-dihydroxy-2,3-dihydro-p-cumate + NAD+ = 2,3-dihydroxy-p-cumate + H+ + NADH.
Identifier: GO:0018511
Parent terms: is a oxidoreductase activity, acting on the CH-CH group of donors, NAD or NADP as acceptor
